# aggressive behavior (GO:0002118)

Organism: Mus musculus
Source: miEAA, GO Annotations indirect mature

microRNAs (31):
- mmu-miR-3062-5p
- mmu-miR-3064-5p
- mmu-miR-5125
- mmu-miR-466l-5p
- mmu-miR-105
- mmu-miR-291a-3p
- mmu-miR-129-2-3p
- mmu-miR-324-3p
- mmu-miR-129-1-3p
- mmu-miR-294-3p
- mmu-miR-3110-5p
- mmu-miR-466a-5p
- mmu-miR-340-5p
- mmu-miR-302b-3p
- mmu-miR-150-5p
- mmu-miR-302a-3p
- mmu-miR-466k
- mmu-let-7b-5p
- mmu-miR-1187
- mmu-miR-5127
- mmu-miR-466p-5p
- mmu-miR-541-5p
- mmu-miR-3085-3p
- mmu-miR-295-3p
- mmu-miR-669b-5p
- mmu-miR-466d-5p
- mmu-miR-466e-5p
- mmu-miR-302d-3p
- mmu-miR-466i-5p
- mmu-miR-19b-3p
- mmu-miR-301b-3p
